Organism: Gallus gallus
Source: Gene Ontology annotations
Aspect: cellular component
Evidence codes: IEA electronic annotation

Genes annotated directly (2):
- MAPRE1 (microtubule associated protein RP/EB family member 1): located in, IEA
- MAPRE3 (microtubule associated protein RP/EB family member 3): located in, IEA

GO term: mitotic spindle astral microtubule end
Any microtubule end that is part of a mitotic spindle astral microtubule.
Identifier: GO:1905721
Synonyms: mitotic spindle astral microtubule tip
Parent terms: is a microtubule end; part of mitotic spindle astral microtubule
